Organism: Homo sapiens
Source: ChEA3 tissue library, all tissues
Content: genes co-expressed with the factor in samples of this tissue

Co-expressed genes (300):
RNF139, BRPF1, GGT2P, TSSC4, AFTPH, RP11-393I2.2, TRIM27, TMPRSS11GP, ADCK5, RP13-1056D16.2, TOM1, EHD1, OGFR, NINJ1, NFKB2, FANCG, TNFRSF1B, TNIP1, SBNO2, RELB, TICAM1, DCAF13P1, KCNN4, PLEKHM2, BCL3,
SPHK1, GRAMD1A, PIK3R5, MYO9B, ADORA2A, DCAF13P3, HGS, AMPD3, LILRB2, PLEKHO1, MAPKAPK2, AP5Z1, MAN2B1, NFKB1, DPP7, REXO1, TPRA1, SUPT5H, OSCAR, ANAPC2, TYMP, PLAUR, GPR84, TCIRG1, RILP,
XAB2, SLC15A3, FERMT3, MSC, FTH1, ARHGEF2, RAB35, ICAM1, ZC3H12A, CORO7, MMP19, GAK, SLC2A6, CTSZ, TRABD, KDM5B, IRF5, PIM3, TMEM259, ARMH4, GRN, PILRA, PFKFB3, STAT5A, LILRB4,
TRAF1, SLC43A2, DHX58, VAC14, CYBA, TMPRSS11CP, RP1-27O5.3, TNFAIP2, AP5B1, PML, SRC, CEBPB, ARL8A, TYK2, TRPC4AP, MAN2C1, NT5C3B, NFKBIE, METRNL, FASTK, SLC49A3, PLD3, GTF3C2, TNFRSF14, UNC93B1,
ELL, HDAC10, CLCN7, ATP6AP1, ARHGAP4, ZGPAT, RNF19B, SPI1, IL1RN, ATOSB, GRINA, EML3, GMIP, CDC37, FBRS, ZNF18, ZNF316, MMP9, HCK, ARAP1, NAPA, LGALS9, IER3, GPR132, SDF4,
EMILIN2, CLASRP, GAA, CHMP1A, TBC1D2B, MED15, IFNGR2, PHRF1, PPP1R12C, MGAT1, PTPN1, TGFB1, EGLN2, SIGLEC1, ABCD1, DCAF15, SOCS1, CH507-9B2.1, DOT1L, PARP10, TRIP10, STXBP2, WASH2P, CCR5, TRMT61A,
SIGLEC9, CD68, ZNF135, PNPLA6, HELZ2, APOBR, PLEKHO2, SOCS3, INTS15, FCGRT, CD40, RAPGEF1, SART1, RP11-343C2.11, ARSA, PSAP, SLAMF7, GADD45G, LRCH4, SIRPA, NUCB1, RNH1, PPP1R18, LINC00265-2P, NIPAL4,
MAP1S, VPS18, PPIF, MRPL4, STK40, STAB1, FAM89B, FAM20C, FMNL1, VPS37C, FLVCR2, IL27, RHOG, CYTH1, ARFGAP1, C1QA, SGTA, CCRL2, CD14, KEAP1, ALKAL1, ARID5A, EFHD2, MYO1G, AC118758.1,
SIRT6, GNA15, EHBP1L1, RUSC2, SHKBP1, ELF4, IL10RA, ENGASE, SQOR, WASH7P, TNF, SLC43A3, RIN3, SH3BP1, CHERP, ABTB2, TSPAN4, PFKL, VASP, LAPTM5, IKBKG, RHBDF2, RNASE1, ATP13A1, CD4,
IL1B, KLF16, TLR2, RAB5C, ZNF865, MAP2K3, CAPG, RHOT2, CIC, CHST11, CD274, AKAP8L, RAB11B, ZNF710, CHMP4B, PARP12, YJU2B, GGTLC3, MAF1, GNAI2, AMDHD2, ZYX, TRAFD1, FTL, TYROBP,
ZNF804A, RAB7B, TBL3, NDUFV1, RP11-798G7.4, GNB2, AUP1, CXCL3, USF2, DENND4B, PPARD, CREG1, ADGRE2, IRF7, RBM6, LRSAM1, ITGAX, MBOAT7, PPP2R1A, INSIG1, LILRB3, NDOR1, TPD52L2, WI2-1896O14.1, DEAF1,
NRROS, DHX34, RALY, MOB3C, LILRB1, TRAPPC14, SEMA6B, UNC13D, PRKCD, LMF2, GRK2, PPP6R2, TRPV2, CSNK1G2, CLPTM1, MAFG, EIF3G, TALDO1, SLC25A28, CTSB, RASL11A, ABCA7, NR1H2, IFI30, IL10

Transcription factor: ZBTB17 (zinc finger and BTB domain containing 17)
